Organism: Caenorhabditis elegans
Source: Alliance of Genome Resources disease annotations
Evidence codes: IEA electronic annotation

Associated genes (44):
- cah-3 (Putative carbonic anhydrase 3): implicated via orthology, IEA based on CA1 (Hsa), CA2 (Hsa)
- cah-5 (Putative carbonic anhydrase 5): implicated via orthology, IEA based on CA1 (Hsa), CA2 (Hsa)
- cah-6 (Carbonic anhydrase): implicated via orthology, IEA based on CA1 (Hsa), CA2 (Hsa)
- cyp-23A1 (CYtochrome P450 family): implicated via orthology, IEA based on CYP2E1 (Hsa)
- cyp-33A1 (CYtochrome P450 family): implicated via orthology, IEA based on CYP2E1 (Hsa)
- cyp-33B1 (CYtochrome P450 family): implicated via orthology, IEA based on CYP2E1 (Hsa)
- cyp-33C1 (CYtochrome P450 family): implicated via orthology, IEA based on CYP2E1 (Hsa)
- cyp-33C11 (CYtochrome P450 family): implicated via orthology, IEA based on CYP2E1 (Hsa)
- cyp-33C12 (CYtochrome P450 family): implicated via orthology, IEA based on CYP2E1 (Hsa)
- cyp-33C2 (CYtochrome P450 family): implicated via orthology, IEA based on CYP2E1 (Hsa)
- cyp-33C3 (CYtochrome P450 family): implicated via orthology, IEA based on CYP2E1 (Hsa)
- cyp-33C4 (CYtochrome P450 family): implicated via orthology, IEA based on CYP2E1 (Hsa)
- cyp-33C5 (CYtochrome P450 family): implicated via orthology, IEA based on CYP2E1 (Hsa)
- cyp-33C6 (CYtochrome P450 family): implicated via orthology, IEA based on CYP2E1 (Hsa)
- cyp-33C7 (CYtochrome P450 family): implicated via orthology, IEA based on CYP2E1 (Hsa)
- cyp-33C8 (CYtochrome P450 family): implicated via orthology, IEA based on CYP2E1 (Hsa)
- cyp-33C9 (CYtochrome P450 family): implicated via orthology, IEA based on CYP2E1 (Hsa)
- cyp-33D1 (CYtochrome P450 family): implicated via orthology, IEA based on CYP2E1 (Hsa)
- cyp-33D3 (CYtochrome P450 family): implicated via orthology, IEA based on CYP2E1 (Hsa)
- cyp-33E1 (CYtochrome P450 family): implicated via orthology, IEA based on CYP2E1 (Hsa)
- cyp-33E2 (CYtochrome P450 family): implicated via orthology, IEA based on CYP2E1 (Hsa)
- cyp-34A1 (CYtochrome P450 family): implicated via orthology, IEA based on CYP2E1 (Hsa)
- cyp-34A10 (CYtochrome P450 family): implicated via orthology, IEA based on CYP2E1 (Hsa)
- cyp-34A2 (CYtochrome P450 family): implicated via orthology, IEA based on CYP2E1 (Hsa)
- cyp-34A5 (CYtochrome P450 family): implicated via orthology, IEA based on CYP2E1 (Hsa)
- cyp-34A6 (CYtochrome P450 family): implicated via orthology, IEA based on CYP2E1 (Hsa)
- cyp-34A7 (CYtochrome P450 family): implicated via orthology, IEA based on CYP2E1 (Hsa)
- cyp-34A8 (CYtochrome P450 family): implicated via orthology, IEA based on CYP2E1 (Hsa)
- cyp-34A9 (CYtochrome P450 family): implicated via orthology, IEA based on CYP2E1 (Hsa)
- cyp-35A1 (CYtochrome P450 family): implicated via orthology, IEA based on CYP2E1 (Hsa)
- cyp-35A2 (CYtochrome P450 family): implicated via orthology, IEA based on CYP2E1 (Hsa)
- cyp-35A3 (CYtochrome P450 family): implicated via orthology, IEA based on CYP2E1 (Hsa)
- cyp-35A4 (CYtochrome P450 family): implicated via orthology, IEA based on CYP2E1 (Hsa)
- cyp-35A5 (CYtochrome P450 family): implicated via orthology, IEA based on CYP2E1 (Hsa)
- cyp-35B1 (CYtochrome P450 family): implicated via orthology, IEA based on CYP2E1 (Hsa)
- cyp-35B2 (CYtochrome P450 family): implicated via orthology, IEA based on CYP2E1 (Hsa)
- cyp-35B3 (CYtochrome P450 family): implicated via orthology, IEA based on CYP2E1 (Hsa)
- cyp-35C1 (CYtochrome P450 family): implicated via orthology, IEA based on CYP2E1 (Hsa)
- cyp-35D1 (putative cytochrome P450 cyp-35D1): implicated via orthology, IEA based on CYP2E1 (Hsa)
- cyp-36A1 (putative cytochrome P450 CYP36A1): implicated via orthology, IEA based on CYP2E1 (Hsa)
- dach-1 (CYtochrome P450 family): implicated via orthology, IEA based on CYP2E1 (Hsa)
- sma-4 (Dwarfin sma-4;MH2 domain-containing protein): marker via orthology, IEA based on SMAD4 (Hsa)
- sta-1 (Signal transducer and activator of transcription 1): marker via orthology, IEA based on STAT4 (Hsa)
- trt-1 (Telomerase reverse transcriptase): marker via orthology, IEA based on TERT (Hsa)

Further genes annotated to more specific terms (69):
abt-2, acn-1, adr-2, air-2, blmp-1, C32F10.8, C53D5.5, clec-224, cpt-1, cyd-1, cyp-14A2, cyp-14A3, cyp-14A5, cyp-44A1, daf-12, eftu-2, F46A8.3, F46H5.4, F49F1.11, F49F1.18, F49F1.9, gldi-2, gst-10, gst-23, H14N18.4,
haf-7, haf-8, hap-1, hmp-2, lec-10, lec-6, lec-7, lec-8, lec-9, mig-15, mod-5, mthf-1, nhr-2, nhr-48, pek-1, pgp-1, pgp-12, pgp-14, pgp-2, pgp-3, pgp-4, pgp-5, pgp-6, pgp-7, pgp-8,
pgp-9, rege-1, sahd-1, smf-1, smf-2, smf-3, T03D8.6, ugt-37, ugt-39, ugt-40, ugt-41, ugt-42, ugt-52, ugt-61, ugt-62, W03F9.4, Y38E10A.8, Y7A9A.1, zfh-2

Disease: viral hepatitis
A hepatitis that involves viral infection causing inflammation of the liver.
Identifier: DOID:1884
Synonyms: viral hepatitis with hepatic coma
Parent terms: is a hepatitis; is a viral infectious disease
Child terms with annotated genes: Human Viral Hepatitis (110)
